MG 262
Homo sapiens, Harmonizome dataset CTD Gene-Chemical Interactions

Link: http://ctdbase.org/detail.go?type=chem&acc=C423917
Set type: chemical
Association: gene-chemical associations by manual literature curation
Measurement: association by literature curation

Genes (7):
- FN1 (fibronectin 1)
- XRCC6 (X-ray repair cross complementing 6)
- PPARG (peroxisome proliferator activated receptor gamma)
- CTNNB1 (catenin beta 1)
- LONP1 (lon peptidase 1, mitochondrial)
- RXRA (retinoid X receptor alpha)
- ALAS1 (5'-aminolevulinate synthase 1)
